Organism: Homo sapiens
Source: Harmonizome dataset GeneSigDB Published Gene Signatures
Set type: PubMedID
Association: gene-PubMedID associations by PubMedID of publication reporting gene signature
Measurement: association by data aggregation

Genes (20):
ABCA1, CD40LG, CEP15, CKAP4, CLU, CSF2RB, GZMH, GZMK, HPGD, HPGDS, HRH1, IL10, IL21, LAIR2, LIF, PALLD, PDE4DIP, STON1, TCN1, TSPAN13

Gene list: 18483279-Table2
Study: PMID:18483279
Link: http://genesigdb.org/genesigdb/signaturedetail.jsp?signatureId=18483279-Table2
